Organism: Gallus gallus
Source: Gene Ontology annotations
Aspect: biological process
Evidence codes: IEA electronic annotation

Genes annotated directly (3):
- SRR (serine racemase): involved in, IEA
- HOGA1 (4-hydroxy-2-oxoglutarate aldolase 1): involved in, IEA
- ME3 (malic enzyme 3): involved in, IEA

GO term: pyruvate biosynthetic process
The chemical reactions and pathways resulting in the formation of pyruvate, 2-oxopropanoate.
Identifier: GO:0042866
Synonyms: pyruvate anabolism; pyruvate biosynthesis; pyruvate formation; pyruvate synthesis
Parent terms: is a pyruvate metabolic process; is a monocarboxylic acid biosynthetic process
